Ibandronic Acid
Homo sapiens, DSigDB

Evidence: approved drug, PubChem bioassay activity

Targets (1):
- FDPS (farnesyl diphosphate synthase): IC50 0.0254 uM; IC50 1.052 uM
